# interleukin-12 alpha subunit binding (GO:0042164)

Organism: Homo sapiens
Source: miEAA, GO Annotations indirect mature

microRNAs (7):
- hsa-miR-103b
- hsa-miR-4705
- hsa-miR-16-5p
- hsa-miR-6511b-3p
- hsa-miR-6511a-3p
- hsa-miR-4284
- hsa-miR-3614-3p
